TG(20:3(5Z,8Z,11Z)/20:4(5Z,8Z,11Z,14Z)/22:6(4Z,7Z,10Z,13Z,16Z,19Z))
Homo sapiens, Harmonizome dataset HMDB Metabolites of Enzymes

Link: http://www.hmdb.ca/metabolites/HMDB51227
Set type: metabolite
Association: protein-metabolite associations by manual literature curation
Measurement: association by literature curation

Genes (34):
APOA1, APOA4, APOA5, APOB, APOC3, APOE, CD36, CEL, CES1, CETP, CPT1A, CPT1B, CPT2, DGAT1, DGAT2, LIPA, LIPC, LIPE, LIPF, LIPG, LPL, MGLL, MOGAT1, MOGAT2, MOGAT3,
MTTP, P4HB, PLB1, PNLIP, PNLIPRP1, PNLIPRP2, PNPLA3, PNPLA4, SLC27A1
